# Tumor cells, Biliary

Organism: Homo sapiens
Source: singleCellBase
Tissue: Biliary

Markers, PMID 32663198 (1):
- KRT19 (keratin 19)

Subtypes: Cholangiocarcinoma
Papers: Targeting tumor-associated macrophages and granulocytic myeloid-derived suppressor cells augments PD-1 blockade in cholangiocarcinoma
